Organism: Homo sapiens
Source: KEA3, Cheng.KSIN library
Content: kinase-substrate interactions compiled by Cheng and colleagues

Substrates (10):
- CAT (catalase)
- CBL (Cbl proto-oncogene)
- CEBPB (CCAAT enhancer binding protein beta)
- CRK (CRK proto-oncogene, adaptor protein)
- GPX1 (glutathione peroxidase 1)
- HLCS (holocarboxylase synthetase)
- LGALS3 (galectin 3)
- MAPT (microtubule associated protein tau)
- PSMA7 (proteasome 20S subunit alpha 7)
- SIVA1 (SIVA1 apoptosis inducing factor)

Kinase: ABL2 (ABL proto-oncogene 2, non-receptor tyrosine kinase)
